Organism: Homo sapiens
Source: Orphanet rare diseases and associated genes

Associated genes (5):
- EIF2B1 (eukaryotic translation initiation factor 2B subunit alpha): disease-causing germline mutation(s), PMID:20301435
- EIF2B2 (eukaryotic translation initiation factor 2B subunit beta): disease-causing germline mutation(s), PMID:20301435
- EIF2B3 (eukaryotic translation initiation factor 2B subunit gamma): disease-causing germline mutation(s), PMID:20301435
- EIF2B4 (eukaryotic translation initiation factor 2B subunit delta): disease-causing germline mutation(s), PMID:20301435
- EIF2B5 (eukaryotic translation initiation factor 2B subunit epsilon): disease-causing germline mutation(s), PMID:20301435

Disease: Juvenile or adult CACH syndrome
Identifier: ORPHA:157719
Parent terms: is a CACH syndrome
